Organism: Aspergillus nidulans FGSC A4
Source: Gene Ontology annotations
Aspect: molecular function
Evidence codes: IEA electronic annotation

Genes annotated directly (3):
- ANIA_00851 (EXPERA domain-containing protein): enables, IEA
- ANIA_09496 (EXPERA domain-containing protein): enables, IEA
- ANIA_07211 (EXPERA domain-containing protein): enables, IEA

GO term: cholestenol delta-isomerase activity
Catalysis of the reaction: 5-alpha-cholest-7-en-3-beta-ol = 5-alpha-cholest-8-en-3-beta-ol.
Identifier: GO:0047750
Synonyms: cholestenol D-isomerase activity
Parent terms: is a intramolecular oxidoreductase activity, transposing C=C bonds
